combined oxidative phosphorylation deficiency 10
Mus musculus, Alliance of Genome Resources disease annotations

A combined oxidative phosphorylation deficiency characterized by hypertrophic cardiomyopathy and lactic acidosis that has material basis in homozygous or compound heterozygous mutation in the MTO1 gene on chromosome 6q13.

Identifier: DOID:0111480
Synonyms: COXPD10; infantile hypertrophic mitochondrial cardiomyopathy, and lactic acidosis; mitochondrial hypertrophic cardiomyopathy with lactic acidosis due to MTO1 deficiency; MTO1-RELATED CONDITION
Parent terms: is a autosomal recessive disease; is a combined oxidative phosphorylation deficiency
Evidence codes: IEA electronic annotation

Associated genes (1):
- Mto1 (mitochondrial tRNA translation optimization 1): implicated via orthology, IEA based on MTO1 (Hsa)
